positive regulation of dendrite extension (GO:1903861)
Rattus norvegicus, miEAA, GO Annotations indirect mature

microRNAs (8):
rno-miR-503-5p rno-miR-9a-5p rno-miR-135b-5p rno-miR-30e-5p rno-miR-292-5p rno-miR-132-3p rno-miR-450a-5p rno-miR-30a-5p
